Two pore calcium channel protein 1 (TPC1)
Therapeutic Target Database, literature-reported target

Gene: TPCN1
Synonyms: Voltage-dependent calcium channel protein TPC1; TPC1; KIAA1169
Function: Nicotinic acid adenine dinucleotide phosphate (NAADP) receptor that may function as one of the major voltage-gated Ca(2+) channels (VDCC) across the lysosomal and endosomal membrane.

Drugs by highest clinical status
Investigative: phosphatidyl (3,5) inositol biphosphate (activator)
